Organism: Homo sapiens
Source: Enrichr library Virus-Host PPI P-HIPSTer 2020
Set type: human proteins that interact, or are predicted to interact, with a virus or viral protein
Resource: http://phipster.org/

Genes (9):
TOM1, TOM1L2, TOM1L1, HGS, STAM, GGA1, GGA2, STAM2, GGA3

Gene list: Measles virus strain MVi/New Jersey.USA/45.05 nucleocapsid protein (gene: N)
